Organism: Mus musculus
Source: miEAA, MNDR precursor

microRNAs (1):
- mmu-mir-494

microRNA set: Mptp poisoning
